Organism: Homo sapiens
Source: Enrichr library BioPlex 2017
Set type: proteins that physically interact with the named protein or belong to its complex
Resource: http://bioplex.hms.harvard.edu/

Genes (12):
BAZ2B, BSCL2, CDK17, CDKL5, GPANK1, MTERF2, RNF13, SENP8, SLC30A6, TMEM128, ZNF23, ZNF280A

Gene set: HDGFRP3
